GO term: immunoglobulin V(D)J recombination
Species: Bos taurus
Database: Gene Ontology annotations
Description: The process in which immunoglobulin gene segments are recombined within a single locus utilizing the conserved heptamer and nonomer recombination signal sequences (RSS). For immunoglobulin heavy chains V, D, and J gene segments are joined, and for immunoglobulin light chains V and J gene segments are joined.
Identifier: GO:0033152
Synonyms: immunoglobulin V(D)J joining
Parent terms: is a somatic recombination of immunoglobulin gene segments; is a V(D)J recombination
Child terms with annotated genes: immunoglobulin heavy chain V-D-J recombination (3)
Aspect: biological process
Evidence codes: IBA biological aspect of ancestor; IEA electronic annotation

Genes annotated directly (4):
- CYREN (cell cycle regulator of NHEJ): involved in, IEA
- LIG4 (DNA ligase 4): involved in, IBA
- PRKDC (protein kinase, DNA-activated, catalytic subunit): involved in, IBA
- TCF3 (transcription factor 3): involved in, IBA

Further genes annotated to more specific terms (3):
SMC4, SMC2, YY1
